PMC2766863__F2
Homo sapiens, Harmonizome dataset PFOCR Pathway Figure Associations 2024

Signalling crosstalk in B cells: managing worth and need (Pathway Figure Optical Character Recognition, )

Study: PMC2766863
Link: https://pfocr.wikipathways.org/figures/PMC2766863__F2.html
Set type: pathway
Association: protein-pathway associations extracted from figures in published literature
Measurement: association by literature curation

Genes (12):
- BCL10 (BCL10 immune signaling adaptor)
- BCR (BCR activator of RhoGEF and GTPase)
- BLNK (B cell linker)
- CD19 (CD19 molecule)
- GRB2 (growth factor receptor bound protein 2)
- LYN (LYN proto-oncogene, Src family tyrosine kinase)
- PLCG2 (phospholipase C gamma 2)
- REL (REL proto-oncogene, NF-kB subunit)
- RELB (RELB proto-oncogene, NF-kB subunit)
- SYK (spleen associated tyrosine kinase)
- TRAF2 (TNF receptor associated factor 2)
- TRAF3 (TNF receptor associated factor 3)
